Organism: Homo sapiens
Source: singleCellBase
Tissue: Kidney

Markers, PMID 31209404 (6):
GZMK, ITGA1, ZNF683, KLF2, XCL1, ITGAE

Markers, PMID 31209404 (5):
- GZMK (granzyme K)
- TCF7 (transcription factor 7)
- LEF1 (lymphoid enhancer binding factor 1)
- CD69 (CD69 molecule)
- KLF2 (KLF transcription factor 2)

Markers, PMID 31604275 (1):
RORC

Markers, PMID 31604275 (2):
CD8A GZMK

Cell type: CD8 T cells, Kidney
Subtypes: Resident memory cells; CCR7+SELL+TCF7+ central memory T cells; ILC; CD8 T cell
Papers: The immune cell landscape in kidneys of patients with lupus nephritis | Spatiotemporal immune zonation of the Human kidney
